Organism: Rattus norvegicus
Source: Gene Ontology annotations
Aspect: molecular function
Evidence codes: IBA biological aspect of ancestor; IEA electronic annotation; ISO sequence orthology; ISS sequence or structural similarity

Genes annotated directly (3):
- Parp16 (poly (ADP-ribose) polymerase family, member 16): enables, ISS; IEA; ISO
- Parp3 (poly (ADP-ribose) polymerase family, member 3): enables, IEA; ISO
- Parp1 (poly (ADP-ribose) polymerase 1): enables, ISS; IBA; IEA; ISO

Genes annotated directly: enables, ISO (5):
- Parp14 (poly (ADP-ribose) polymerase family, member 14)
- Tiparp (TCDD-inducible poly(ADP-ribose) polymerase)
- Parp10 (poly (ADP-ribose) polymerase family, member 10)
- Parp11 (poly (ADP-ribose) polymerase family, member 11)
- Parp2 (poly (ADP-ribose) polymerase 2)

GO term: NAD+-protein-glutamate ADP-ribosyltransferase activity
Catalysis of the reaction: L-glutamyl-[protein] + NAD+ = 5-O-(ADP-D-ribosyl)-L-glutamyl-[protein] + nicotinamide.
Identifier: GO:0140807
Parent terms: is a NAD+-protein mono-ADP-ribosyltransferase activity
Child terms with annotated genes: NAD+-histone H2BE35 glutamate ADP-ribosyltransferase activity (1)
